carp
Homo sapiens, Harmonizome dataset GeneRIF Biological Term Annotations

Set type: biological term
Association: gene-biological term associations from literature-supported statements describing functions of genes
Measurement: association by literature curation

Genes (13):
ANKRD1, ANKRD2, C4B, CA8, CAPN3, CASP10, CASP8, INHBA, MINDY3, MUL1, RFFL, RNF34, TP53
